GO term: myelin sheath abaxonal region
Species: Bos taurus
Database: Gene Ontology annotations
Description: The region of the myelin sheath furthest from the axon.
Identifier: GO:0035748
Parent terms: is a cellular anatomical structure; part of myelin sheath
Aspect: cellular component
Evidence codes: IEA electronic annotation

Genes annotated directly (1):
- SCRIB (scribble planar cell polarity protein): located in, IEA
